GO term: de novo centriole assembly involved in multi-ciliated epithelial cell differentiation
Species: Macaca mulatta
Database: Gene Ontology annotations
Description: Centriole assembly in which a centriole arises de novo by a process involving an electron-dense structure known as a deuterosome, rather than by duplication of an existing centriole, and occurring as part of multi-ciliated epithelial cell differentiation.
Identifier: GO:0098535
Synonyms: de novo centriole assembly via deuterosome
Parent terms: is a de novo centriole assembly; part of multi-ciliated epithelial cell differentiation
Aspect: biological process
Evidence codes: IBA biological aspect of ancestor; IEA electronic annotation

Genes annotated directly (4):
- CEP152 (centrosomal protein 152): involved in, IEA
- CEP63 (centrosomal protein 63): involved in, IBA
- DEUP1 (deuterosome assembly protein 1): involved in, IBA; IEA
- PLK4 (polo like kinase 4): involved in, IEA
